Organism: Mus musculus
Source: miEAA, GO Annotations indirect mature

microRNAs (76):
mmu-miR-136-5p, mmu-miR-140-5p, mmu-miR-143-5p, mmu-miR-144-3p, mmu-miR-145b, mmu-miR-148a-3p, mmu-miR-149-5p, mmu-miR-152-3p, mmu-miR-155-5p, mmu-miR-17-5p, mmu-miR-181a-5p, mmu-miR-188-5p, mmu-miR-1894-5p, mmu-miR-18a-5p, mmu-miR-196a-5p, mmu-miR-196b-5p, mmu-miR-19a-3p, mmu-miR-19b-3p, mmu-miR-1a-3p, mmu-miR-200b-3p, mmu-miR-200c-3p, mmu-miR-204-5p, mmu-miR-205-5p, mmu-miR-206-3p, mmu-miR-20a-5p,
mmu-miR-211-5p, mmu-miR-214-3p, mmu-miR-216a-5p, mmu-miR-217-5p, mmu-miR-21a-5p, mmu-miR-222-3p, mmu-miR-23a-5p, mmu-miR-26a-5p, mmu-miR-26b-5p, mmu-miR-301a-3p, mmu-miR-30e-5p, mmu-miR-324-3p, mmu-miR-326-3p, mmu-miR-330-5p, mmu-miR-335-3p, mmu-miR-338-5p, mmu-miR-340-5p, mmu-miR-344d-3p, mmu-miR-344e-3p, mmu-miR-3473a, mmu-miR-3473c, mmu-miR-34b-3p, mmu-miR-362-5p, mmu-miR-365-3p, mmu-miR-369-3p,
mmu-miR-374b-5p, mmu-miR-3971, mmu-miR-410-3p, mmu-miR-425-5p, mmu-miR-466d-5p, mmu-miR-466f-5p, mmu-miR-466h-5p, mmu-miR-466i-5p, mmu-miR-466j, mmu-miR-466k, mmu-miR-466l-3p, mmu-miR-466l-5p, mmu-miR-466m-5p, mmu-miR-466q, mmu-miR-486a-5p, mmu-miR-494-3p, mmu-miR-499-5p, mmu-miR-541-5p, mmu-miR-568, mmu-miR-669m-5p, mmu-miR-687, mmu-miR-694, mmu-miR-696, mmu-miR-760-5p, mmu-miR-7b-5p,
mmu-miR-9-5p

microRNA set: negative regulation of cardiac muscle cell proliferation (GO:0060044)
